# Smad3

Organism: Mus musculus
Source: miEAA, TransmiR Transcription factors precursor

microRNAs (107):
- mmu-mir-101c
- mmu-mir-1188
- mmu-mir-1193
- mmu-mir-1197
- mmu-mir-134
- mmu-mir-154
- mmu-mir-181c
- mmu-mir-181d
- mmu-mir-191
- mmu-mir-192
- mmu-mir-208a
- mmu-mir-210
- mmu-mir-21a
- mmu-mir-23a
- mmu-mir-24-2
- mmu-mir-27a
- mmu-mir-27b
- mmu-mir-290a
- mmu-mir-291a
- mmu-mir-291b
- mmu-mir-292a
- mmu-mir-293
- mmu-mir-294
- mmu-mir-295
- mmu-mir-299a
- mmu-mir-299b
- mmu-mir-29b-2
- mmu-mir-300
- mmu-mir-3061
- mmu-mir-3072
- mmu-mir-3091
- mmu-mir-30d
- mmu-mir-323
- mmu-mir-329
- mmu-mir-341
- mmu-mir-369
- mmu-mir-370
- mmu-mir-376a
- mmu-mir-376b
- mmu-mir-376c
- mmu-mir-377
- mmu-mir-379
- mmu-mir-380
- mmu-mir-381
- mmu-mir-382
- mmu-mir-409
- mmu-mir-410
- mmu-mir-411
- mmu-mir-412
- mmu-mir-425
- mmu-mir-433
- mmu-mir-453
- mmu-mir-485
- mmu-mir-487b
- mmu-mir-494
- mmu-mir-495
- mmu-mir-496a
- mmu-mir-5104b
- mmu-mir-5113
- mmu-mir-5122
- mmu-mir-5130
- mmu-mir-539
- mmu-mir-541
- mmu-mir-543
- mmu-mir-544
- mmu-mir-5616
- mmu-mir-5620
- mmu-mir-6236
- mmu-mir-6403
- mmu-mir-6407
- mmu-mir-654
- mmu-mir-664
- mmu-mir-666
- mmu-mir-667
- mmu-mir-668
- mmu-mir-679
- mmu-mir-6904
- mmu-mir-6905
- mmu-mir-6913
- mmu-mir-6927
- mmu-mir-6930
- mmu-mir-6931
- mmu-mir-6945
- mmu-mir-6956
- mmu-mir-6960
- mmu-mir-6967-1
- mmu-mir-6967-2
- mmu-mir-6982
- mmu-mir-6990
- mmu-mir-7000
- mmu-mir-7003
- mmu-mir-7018
- mmu-mir-7024
- mmu-mir-7026
- mmu-mir-7032
- mmu-mir-7036b
- mmu-mir-7042
- mmu-mir-7045
- mmu-mir-7054
- mmu-mir-7220
- mmu-mir-758
- mmu-mir-762
- mmu-mir-8101
- mmu-mir-8108
- mmu-mir-8114
- mmu-mir-882
- mmu-mir-96
